# early endosome morphology variant

Organism: Caenorhabditis elegans
Source: WormBase phenotype annotations

Any variation in the form or composition of membrane bound organelles, known as early endosomes,  that traffic material from endocytic vesicles (having recently internalized portions of the cell's plasma membrane) to internal compartments of the cell, such as recycling endosomes, late endosomes, or the Golgi apparatus, compared to control.

Genes whose perturbation gives this phenotype (17):
- vps-34 (Phosphatidylinositol 3-kinase catalytic subunit type 3): (RNAi) WBPaper00041372
- mboa-7 (Membrane-bound acylglycerophosphatidylinositol O-acyltransferase mboa-7): (allele) WBPaper00041372
- vps-15 (non-specific serine/threonine protein kinase): (RNAi) WBPaper00041372
- sand-1 (Vacuolar fusion protein MON1 homolog): (allele) WBPaper00045828; (RNAi) WBPaper00036285
- vps-33.1 (Vacuolar protein sorting-associated protein 33A): (RNAi) WBPaper00045828
- vps-11 (Vacuolar protein sorting-associated protein 11 homolog): (RNAi) WBPaper00045828
- vps-16 (Vacuolar protein sorting-associated protein 16 homolog): (RNAi) WBPaper00045828
- rab-5 (small monomeric GTPase): (allele) WBPaper00062455
- F25H2.4 (MPN domain-containing protein): (RNAi) WBPaper00041129
- F49C12.12 (DUF1648 domain-containing protein;Ribonuclease kappa): (RNAi) WBPaper00041129
- vps-8 (Vacuolar protein sorting-associated protein 8 central domain-containing protein;Vps8 domain-containing protein): (RNAi) WBPaper00045828
- lpin-1 (LNS2/PITP domain-containing protein): (RNAi) WBPaper00041129
- vps-18 (Vacuolar protein sorting-associated protein 18 homolog): (RNAi) WBPaper00045828
- vps-41 (Vacuolar protein sorting-associated protein 41 homolog): (RNAi) WBPaper00045828
- vps-33.2 (Vacuolar protein sorting-associated protein 33B): (RNAi) WBPaper00045828
- hpo-34 (Protein kinase domain-containing protein;ZM domain-containing protein): (RNAi) WBPaper00041129
- ifo-1 (Intermediate Filament Organize): (RNAi) WBPaper00041129

Identifier: WBPhenotype:0002092
Parent terms: is a endosome morphology variant
